# Snai2 (snail family zinc finger 2)

Organism: Mus musculus
Source: RegNetwork

Targets (10):
Cdh1, Cxcl12, Cxcr4, Fn1, Mapk1, Mapk3, Mmp17, Mmp9, Sox9, Twist1
